Organism: Xenopus tropicalis
Source: Alliance of Genome Resources disease annotations
Evidence codes: IEA electronic annotation

Associated genes (1):
- clrn2 (clarin 2): implicated via orthology, IEA based on CLRN2 (Hsa)

Disease: autosomal recessive nonsyndromic deafness 117
An autosomal recessive nonsyndromic deafness characterized by bilateral moderate-to-profound sensorineural deafness with onset in early childhood that has material basis in homozygous mutation in the CLRN2 gene on chromosome 4p15.
Identifier: DOID:0070671
Synonyms: autosomal recessive deafness 117; CLRN2-RELATED CONDITION; DFNB117; HEARING LOSS, AUTOSOMAL RECESSIVE 117
Parent terms: is a autosomal recessive nonsyndromic deafness
